# GGCUGGA

Organism: Mus musculus
Source: miEAA, miRBase Seed family mature

microRNAs (2):
mmu-miR-3473e, mmu-miR-3473b
